Organism: Rattus norvegicus
Source: miEAA, GO Annotations indirect mature

microRNAs (4):
rno-miR-145-5p, rno-miR-29a-3p, rno-let-7d-3p, rno-miR-195-5p

microRNA set: negative regulation of Wnt signaling pathway (GO:0030178)
